# xeroderma pigmentosum

Organism: Xenopus laevis
Source: Alliance of Genome Resources disease annotations
Evidence codes: IEA electronic annotation

A syndrome that is characterized by a deficiency in the ability to repair ultraviolet damage that has material basis in autosomal recessive inheritance of DNA repair.

Associated genes (7):
- ercc4.L (excision repair cross-complementation group 4 L homeolog): implicated via orthology, IEA based on ERCC4 (Hsa)
- ddb2.L (damage-specific DNA binding protein 2 L homeolog): implicated via orthology, IEA based on DDB2 (Hsa)
- ercc3.L (excision repair cross-complementation group 3 L homeolog): implicated via orthology, IEA based on ERCC3 (Hsa)
- ddb2.S (damage-specific DNA binding protein 2 S homeolog): implicated via orthology, IEA based on DDB2 (Hsa)
- xpa.L (xeroderma pigmentosum, complementation group A L homeolog): implicated via orthology, IEA based on XPA (Hsa)
- ercc2.L (excision repair cross-complementation group 2 L homeolog): implicated via orthology, IEA based on ERCC2 (Hsa)
- xpc.L (xeroderma pigmentosum, complementation group C L homeolog): implicated via orthology, IEA based on XPC (Hsa)

Further genes annotated to more specific terms (2):
polh.S, ercc5.L

Identifier: DOID:0050427
Synonyms: Kaposi's disease; Kaposi disease
Parent terms: is a autosomal recessive disease; is a pre-malignant neoplasm; is a pigmentation disease; is a syndrome; is a photosensitivity disease; is a Skin Abnormalities; is a Genetic Skin Diseases; is a DNA Repair-Deficiency Disorders
Child terms with annotated genes: XFE progeroid syndrome (1); xeroderma pigmentosum group A (1); xeroderma pigmentosum group C (1); xeroderma pigmentosum group D (1); xeroderma pigmentosum group E (2); xeroderma pigmentosum variant type (1); xeroderma pigmentosum group F (1); xeroderma pigmentosum group G (1); xeroderma pigmentosum group B (1)
